Organism: Mus musculus
Source: miEAA, miRTarBase mature

microRNAs (1):
mmu-miR-149-5p

microRNA set: Zfp251
